Organism: Gallus gallus
Source: Gene Ontology annotations
Aspect: biological process
Evidence codes: IEA electronic annotation

Genes annotated directly (2):
- DPM1 (dolichyl-phosphate mannosyltransferase subunit 1, catalytic): involved in, IEA
- DPM2 (dolichyl-phosphate mannosyltransferase subunit 2, regulatory): involved in, IEA

GO term: dolichol phosphate mannose biosynthetic process
The chemical reactions and pathways resulting in the formation of dolichol phosphate mannose.
Identifier: GO:0180047
Synonyms: Dol-P-Man biosynthesis; dolichol phosphate mannose biosynthesis; dolichol-P-mannose biosynthesis
Parent terms: is a phospholipid biosynthetic process; is a glycolipid biosynthetic process; is a terpenoid biosynthetic process
